# maturity-onset diabetes of the young type 4

Organism: Mus musculus
Source: Alliance of Genome Resources disease annotations
Evidence codes: IEA electronic annotation; TAS traceable author statement

A maturity-onset diabetes of the young that has material basis in mutation in the PDX1 gene on chromosome 13q12.2.

Associated genes (1):
- Pdx1 (pancreatic and duodenal homeobox 1): implicated, TAS (Pdx1<tm1Ted>) PMID:12697734 | implicated via orthology, IEA based on PDX1 (Hsa)

Shown not to apply (1):
- Pdx1 : not implicated, TAS (Pdx1<em1Mhda>) PMID:41199860

Identifier: DOID:0111103
Synonyms: maturity-onset diabetes of the young 4; maturity-onset diabetes of the young, type IV; MODY4; MODY, type 4
Parent terms: is a maturity-onset diabetes of the young
